Organism: Caenorhabditis elegans
Source: Alliance of Genome Resources disease annotations
Evidence codes: IEA electronic annotation

Associated genes (1):
- R151.1 (Protein kinase domain-containing protein): implicated via orthology, IEA based on TEK (Hsa)

Disease: multiple cutaneous and mucosal venous malformations
A vein disease that is characterized by multiple bluish cutaneous or mucosal venous lesions that has material basis in heterozygous mutation in the TEK gene on chromosome 9p21.
Identifier: DOID:0050792
Synonyms: cutaneomucosal venous malformation; mucocutaneous venous malformations; VMCM; VMCM1
Parent terms: is a autosomal dominant disease; is a arteriovenous malformation; is a skin disease; is a vein disease
